11-cis retinal binding
Rattus norvegicus, Gene Ontology annotations

Binding to 11-cis retinal, an isomer of retinal that plays an important role in the visual process in most vertebrates. 11-cis retinal combines with opsin in the rods (scotopsin) to form rhodopsin or visual purple. Retinal is one of the three compounds that makes up vitamin A.

Identifier: GO:0005502
Synonyms: 11-cis retinaldehyde binding
Parent terms: is a retinal binding
Aspect: molecular function
Evidence codes: IEA electronic annotation; ISO sequence orthology; ISS sequence or structural similarity

Genes annotated directly (6):
- Abca4 (ATP binding cassette subfamily A member 4): enables, ISO
- Opn4 (opsin 4): enables, ISS; ISO
- Rho (rhodopsin): enables, ISS
- Rlbp1 (retinaldehyde binding protein 1): enables, IEA; ISO
- Opn5 (opsin 5): enables, IEA; ISO
- Opn3 (opsin 3): enables, IEA; ISO
